RANBP6
Homo sapiens, miEAA, miRTarBase mature

microRNAs (52):
- hsa-miR-490-3p
- hsa-miR-374b-5p
- hsa-miR-149-3p
- hsa-miR-6502-3p
- hsa-miR-6785-5p
- hsa-miR-664a-5p
- hsa-miR-522-5p
- hsa-miR-3689a-3p
- hsa-miR-4305
- hsa-miR-518e-5p
- hsa-miR-25-3p
- hsa-miR-320a-3p
- hsa-miR-4728-5p
- hsa-miR-519c-5p
- hsa-miR-519a-5p
- hsa-miR-519b-5p
- hsa-miR-6780a-5p
- hsa-miR-4777-5p
- hsa-miR-25-5p
- hsa-miR-3689b-3p
- hsa-miR-4794
- hsa-miR-658
- hsa-miR-92a-3p
- hsa-miR-6499-3p
- hsa-miR-518f-5p
- hsa-miR-6849-3p
- hsa-miR-7851-3p
- hsa-miR-7106-5p
- hsa-miR-363-3p
- hsa-miR-455-3p
- hsa-miR-6799-5p
- hsa-miR-3689c
- hsa-miR-520c-5p
- hsa-miR-6883-5p
- hsa-miR-30b-3p
- hsa-miR-6516-5p
- hsa-miR-6771-3p
- hsa-miR-92b-3p
- hsa-miR-367-3p
- hsa-miR-4537
- hsa-miR-6086
- hsa-miR-377-5p
- hsa-miR-376a-3p
- hsa-let-7b-5p
- hsa-miR-1273h-5p
- hsa-miR-526a-5p
- hsa-miR-518d-5p
- hsa-miR-374a-5p
- hsa-miR-6779-5p
- hsa-miR-32-5p
- hsa-miR-523-5p
- hsa-miR-3192-5p
